Organism: Mus musculus (genes given as human orthologs)
Source: Harmonizome dataset Allen Brain Atlas Adult Mouse Brain Tissue Gene Expression Profiles
Set type: tissue
Association: gene-tissue associations by differential expression of gene across tissues
Measurement: gene expression by in situ hybridization

High expression (1641):
WDR4, DNAJB8, RIOK3, CPLANE2, TAS2R16, COX11, RPS19BP1, MRPL45, HOXC6, TAS1R3, EP400, ZNF691, PAQR3, ZFAND5, E2F6, ELAC2, NCAPH2, NAT9, ARHGAP4, MRPL37, SLC2A6, DCK, LRRIQ3, MRPS11, CPVL,
RARRES1, SCAMP2, VTA1, MYOF, INTS9, TFE3, MOS, ULK1, TNNI1, UBTD1, C5orf47, C19orf53, SGO1, ADAD2, DYNLT1, AAMDC, IL17F, TIMM21, SI, TMEM9B, KLHL24, RIGI, PYCR3, APOBEC4, MTPAP,
TREX2, PIGA, AFP, SLC16A6, CDX2, SLC5A1, DIABLO, TRMT10A, ZNF511, TMEM185A, ZMAT5, RSAD1, PCDHB2, NUTF2, MAGEA11, ANKRD27, MAT1A, PKN1, MPC1, GNPAT, CDS2, PPHLN1, GSTM4, HOXC10, STAM,
B4GALT5, TCERG1L, SREBF1, TBC1D2, ZDHHC13, KMT2C, CDYL, SLC27A4, STOML2, FNBP4, CCT8L2, MED23, SLC60A2, PEX14, TEFM, HIKESHI, PGAP3, PFN2, SEC14L4, AGPS, MIEN1, REEP4, MS4A6A, MRPL12, BCL7B,
TYR, PAM16, OOSP2, GABARAP, KIF3B, RPL35A, ATP6AP1, MARCHF2, EXOSC1, BEND5, POLK, PSIP1, ANKRD33, RP1, STPG3, CNIH1, RAPGEF1, N4BP2L2, CALML5, HJV, MARF1, KLK8, NDUFV3, ASXL2, SMCR8,
PELO, SLC44A3, KLHL40, OSTF1, SRPRA, RAD54B, NUP43, WNK1, RALBP1, CSNK2B, ADAMTS2, USP51, SKA2, MAFG, NEU2, DNTTIP2, EIF2B4, ZNF646, TPI1, MRPS5, PRSS16, GPR20, GPR84, GRIPAP1, NAT10,
ERBB2, ST3GAL3, LRP2, EIF4ENIF1, MIDEAS, ZNF146, EFHD2, XDH, C1orf35, TIGAR, HIBCH, TNPO1, TGM1, PFDN2, FGFRL1, GARIN2, DHRS11, DOK4, ZNF24, PPP1R9B, OLFM1, ASTE1, FZR1, CDKN2D, GPR108,
DBP, KNOP1, SH3TC1, CYTH1, ENPP6, CGA, ALMS1, PPP2R2B, HECW1, BLMH, UBE2C, LIN28A, SLC2A8, GATA2, SNPH, PEX6, HTRA3, HAND1, FGD1, DNAAF5, TRIM37, IMP4, METTL14, WDTC1, ATP23,
IQCB1, RETREG3, ZNF706, FBXO24, WRAP73, PAQR9, DDHD2, SF3B4, SAMD3, PTGS1, TMEM37, GNAT1, CAMKMT, HSPB2, PLK4, MINDY2, NUDT9, CSNK1G3, TEX26, LAP3, GMFB, DLAT, CXCL16, ANKRD49, SRR,
FAM171A2, SNRPD1, B3GNT4, MOAP1, PRXL2B, TSLIG3C, STAMBPL1, GAS1, COPA, WDR31, UHRF2, CHST9, GOLT1A, MNS1, SLC19A2, TPGS1, MOB4, CCDC22, TRPM5, RGS19, ARHGAP23, OGFOD2, DPP6, ARB2A, CCDC185,
NGDN, LARP6, MC4R, SLC36A4, MTIF3, ELP5, PCDHGB5, MYO10, PRRG2, TFF1, KRT73, GPT, SRM, REEP6, NUDCD3, INTS8, GPR157, PCYOX1, MRPS18B, CASKIN2, SOWAHD, ATMIN, ABCA7, BSCL2, NPDC1,
DPYSL2, NUDT2, KHK, THRSP, MBNL1, MYBL2, ATP5IF1, SIAH2, SNORC, ADRA2C, FAM199X, SMIM1, TMEM238, TMEM140, PRELID2, SSTR3, NPAS4, ACR, GLS, SBNO1, TREX1, ERBIN, MYO1A, CFAP298, CYBC1,
VILL, SLC6A14, DLX2, MTRES1, TMA16, GSC, BFAR, MRPS24, RARS1, CD1D, SEMA6B, DNTTIP1, DENND2C, ANKRD13C, PRIMPOL, MPDU1, GPR183, PRSS41, NUDT21, RXRB, CDK16, MAPK13, STRA8, LPAR4, DRC3,
MCM5, CYGB, WDR89, NBEAL2, AIF1L, BCL9L, BCL2L15, CABLES2, APH1A, MRPL39, MANBAL, TASP1, ABCC10, GIMAP1-GIMAP5, DOK5, ST6GALNAC4, CBLIF, MYB, TRAPPC2L, SLC44A2, PNPT1, NFE2L2, MAP7D1, PER3, ANGPT2,
CSTF1, ONECUT2, COX5A, LHX4, PFDN1, NFX1, LIAS, FEZ2, CDC34, ARL6IP6, DDIT4, EPC1, RASSF9, MS4A13, FOXL1, TJAP1, STAR, CCR6, TIPRL, DAP3, CRAT, PELI2, VPS4A, USP35, EHD4,
TCIRG1, CGRRF1, FZD8, ACRBP, IL12RB1, NUAK1, CCDC32, TMEM231, CBX3, BCAT1, PLBD1, PDZK1IP1, GMDS, JUN, CCDC137, MT-ND3, SETBP1, CASP4, CDKN2AIP, SSTR5, ZNF106, WWP1, PLSCR3, CHRM2, ZNF2,
NDUFB10, FDXR, LUM, PSMB9, MSC, PSTPIP1, KPNA7, ARHGAP21, MRPS22, TERF2IP, ICA1, TNFRSF21, FBXO42, PCDHA12, PTPN9, ARL14EP, PHOSPHO1, FAAP20, BBS7, MOV10L1, MRPL33, NUDCD2, MPDZ, GFI1B, POLM,
AGPAT4, KRT13, TOP1MT, RNF213, ISG15, B2M, FAM149B1, NYAP1, IL17RB, SLC25A12, MECR, BOLA3, ST3GAL6, NIPSNAP2, MYH13, TTC9, IRF6, RBCK1, PICALM, CCL19, AHCYL1, POPDC3, CD79B, DNAJA1, KLHL21,
MRPS2, ITGAX, THOP1, SPATA16, CHRNA10, S100A5, ZMAT1, SETD7, TCF7L1, PRSS56, TSTD1, IMMP2L, CCR5, CREB3L3, EIF3B, RRN3, BCKDK, SYT13, KARS1, CPSF3, KRT25, APLNR, SMIM20, DDX27, BRMS1L,
GPX7, PINX1, TMEM234, OARD1, ZNF32, TAPBP, DHRS7, SIN3B, EDARADD, SYAP1, CYP4F2, SOX9, KLC2, GANC, CLUH, VANGL2, C9orf72, CDKN2B, BRAT1, EFCAB7, LRP3, VPS16, OR1B1, JADE3, ZNF770,
ATP6V0A1, HSD17B7, GNG3, FBXL9P, IDNK, JARID2, AGFG2, ZNF280C, MAP7, TAT, ZNF598, SLC18A1, MAGEB16, TNFRSF13C, USP12, ELOVL3, BMP6, C1RL, RCSD1, MGAT5, CATSPER2, CENPC, TRAPPC3, CARHSP1, SLC10A3,
TXLNG, GIT1, PTGES, ACSM3, AANAT, PCM1, OR13G1, GPATCH2, UBXN11, CMC1, LCOR, RAB12, MS4A7, ATP5PO, SCFD1, BAMBI, KCNC4, CMTM3, FZD1, MKNK2, NAA60, SLC45A3, SLC4A2, MRPS15, EMID1,
CDK2AP1, PTER, SYT3, SMURF1, MOGS, C5orf63, FGFR4, TMCC3, SPRTN, RFTN1, PGAP4, OR4C3, ALG5, RHBDD1, SBNO2, DTX3, ATP4B, OAS1, CYB5R1, RESP18, HFE, FNDC11, TBX15, TRIM47, SEPTIN14,
CD22, FBXO3, ASAP2, DMRT3, SOFU1, CRISP1, STK11, SAT1, C6orf136, TSC22D1, SLC10A5, SDF2, NELFE, SRGAP2, HMX1, BCO1, CHST4, APOC2, RHEBL1, PTGER4, MFSD6, ABCA5, SLC25A36, FGF21, MSANTD4,
ETV6, SART3, SLC9A8, C21orf91, C3, TMPRSS5, CCR3, TNNI3, GNB5, CFAP299, GBA2, ORC1, SLC10A1, COPS7B, IWS1, C18ORF21, TLCD3B, EHMT2, EMG1, ENY2, ACBD4, PPM1A, DNAJC21, PPP2R5E, MPND,
FAM169A, EZH1, TUBG2, SLC12A8, GBF1, CFAP53, GRINA, TRIM28, RTL1, PROSER1, INTS1, CCDC85B, SOX5, HARS1, MCOLN3, GALE, CMC2, KCTD19, GPR18, DUS1L, FKBP3, TPRG1L, CIDEC, EIF6, KIFC1,
ASXL1, HTR7, FARS2, PEX5, DLX3, TSC22D4, FBRS, CAPN1, LAMA1, BCAS2, UBE2V1, RRP12, FBXW10, ST6GALNAC1, TXNL4A, F2RL3, SIGLEC9, LDLRAP1, KCNJ8, SLC68A1, CD209, SECISBP2, APLF, TRPM2, TMC3,
NDST4, OMG, HPS6, ARHGEF1, APOA4, LRRC30, TBCB, NOL3, SNURF, KASH5, CARMIL2, ADRM1, EIF4B, NOP14, NCAPD2, TMC2, ADAM7, GALNT11, RBP4, PTRH1, ELL, GPANK1, AMN, UGT8, IL17RC,
KLRG2, CTIF, SOCS5, MFN2, GALR3, IFI16, CYP4F8, DDX18, OR51T1, WDR1, ASPHD2, ZDHHC6, FAM162B, TUBD1, TRIP4, FOXI1, PRNP, TNNT3, CABP7, HAUS1, FASN, TOR1B, ZNF474, PLCD4, TGM4,
CAPN13, SHH, DKK4, HNRNPH2, FNTA, KRT28, IKZF3, LETMD1, KBTBD11, GTPBP4, GPR87, ITPR2, ZNF559-ZNF177, RGL2, IFT88, MAIP1, EVA1A, ASB6, LSM1, MFSD8, P2RY2, PYROXD2, VIL1, PI4K2A, PCDHB3,
FOXS1, TRPC4AP, RGS6, TERB2, SYTL3, CA8, RALGAPA1, FABP12, BACE1, SMPX, RND3, UROS, MANBA, TSEN34, C3orf62, TUBB4A, HOXA9, RASSF2, MRAP2, RADX, GGN, TRPM7, TMEM50B, LARP4B, TMEM54,
BCL2L11, COMMD1, TMEM273, PLA2G12A, MSTO1, ESPL1, LGALS8, TVP23A, USP48, LAMP1, PGC, SLC35G1, CXXC1, IQSEC1, UBE4B, GRM8, ANXA5, NFIL3, GOLGA5, OR11A1, WFDC8, EIF2B3, ZNF583, SLC22A8, DOCK8,
MRPL21, OR51A7, ZNF593, SERPINB1, SLC24A1, HDGF, DEF6, TMIE, CCDC68, RYK, DGAT1, CCM2, PRKCZ, CNTN2, POLI, GPN2, NDUFB4, NAA15, PNCK, EMILIN2, PHF12, DNHD1, QTRT2, HIGD2A, PKP4,
STKLD1, RHOF, GTF2A1L, RBM38, SGCG, AFF4, BACE2, IL1B, RPS7, SLC35A5, ADGRL2, GHITM, MZB1, TOR4A, TIMM50, AFF3, TOM1L2, TMEM252, PKD1L3, SLC35F5, GHRL, ANKAR, RPAIN, ACADL, NCOA4,
TRIM68, COL4A4, RPF1, RNF181, TP53INP2, TRAF1, RFK, MYPN, SERTAD1, ENKD1, RIBC1, DCLK1, OR52J3, NDRG4, SLC16A14, MOSPD1, RAB32, TMLHE, ZC3HAV1L, UBE4A, WDFY3, SMYD4, PI4KA, SERTAD2, MBP,
KCTD9, PIK3CG, MYO1G, SPAG1, MALL, MDFIC, ARHGEF2, VARS1, JAM2, DCP2, CD300LF, VARS2, CBX8, PPM1L, EFNA5, NT5E, SELENOO, SMAD7, APPBP2, ANKRD10, CITED1, ZNF260, SLC7A6OS, SLC2A1, CBX2,
PP2D1, ZG16, PIP4P1, EPGN, DET1, MCRS1, SCRG1, PPP1R3G, CDC20, GDI2, CDCP2, REEP1, RWDD4, CISD3, SLC2A5, CFAP300, FCGBP, PAN3, PLA2G2D, CHIT1, LSM6, EID3, HPS3, HECTD2, CYP51A1,
RTN3, ANO9, CYP2R1, PLAU, SCAND1, CCL28, BTK, SEMA4A, MLXIPL, KLK6, LPAR3, GINS4, ARL5A, TDRD3, CBFA2T3, TARDBP, NHERF2, SFR1, TOMM20, GYS1, CCDC28B, MAPKAPK5, ZSWIM8, RWDD2B, ERH,
ATOX1, APOBR, TRMT6, EPS15L1, CORO1C, CD248, CTNNAL1, DPAGT1, DCAF12L2, VDR, ADAMTS3, CIAPIN1, ZDHHC19, KANSL1L, LRRK1, ANLN, LYZL6, SARDH, SEPTIN5, OR10V1, LYZ, QRICH2, C19orf47, SLAMF7, ECSCR,
PAQR7, NABP1, CER1, ATXN3, LRSAM1, UACA, AKAP11, SF3B2, BCL2L12, TPRA1, TREH, PAPOLA, PLA2G2C, C5AR1, ARF5, MME, LMO1, DAND5, MROH6, OGDH, ATP6V1E1, ADAP1, VWA8, COXFA4, ARHGEF10,
TNFRSF1A, SMIM24, TMEM147, ZNG1A, SNX20, PCDHA1, SLC20A1, DDIT4L, CDHR5, HMGA1, TMT1B, RAB3IL1, COL7A1, ZNF362, NDUFB3, PAQR4, SIAH3, FBXO46, AGPAT5, NUP88, VAMP5, SMIM14, ACTRT3, CDYL2, SIGMAR1,
ACTG2, CD4, SASS6, CCS, MMP23B, HCCS, MIA2, CFAP206, ZNF446, IL31RA, EGFL6, TAS1R1, USP15, DHCR7, PDILT, FBXO6, VPS37C, SULT1B1, CCR7, ZFP42, RPL5, PLEKHG5, CDCA8, PTTG1, RPL6,
LYNX1, HLA-A, ERF, AIG1, BRD8, PURG, CSPG4, UBASH3A, SFRP2, ERICH6, HIPK3, TAB1, MTHFD2, B4GALT6, PAK2, PPDPF, RTP1, SPATA9, RNASEH2C, TSKS, UIMC1, TFB1M, HAPLN1, HAL, SNAP91,
FAM168B, KLF7, NAA10, SHLD2, TANGO2, TUFT1, INTS6, EMC9, SLC25A46, STN1, TKFC, COL27A1, LANCL1, CLIC3, SENP1, PPARGC1B, HDAC5, LAMA3, CCRL2, COX16, UGT3A1, UNC5B, NEMP1, MRTFB, PLAAT3,
BTRC, CAVIN2, KMT2A, EIF2AK3, CANT1, PPOX, PNPO, ASPG, CIB3, GRIN3B, TMEM33, NDUFV2, ABTB2, ELOVL2, ZNF420, SH3BGRL, MTF1, DDX25, KANSL3, CMTM4, CHD2, KNG1, ATP7B, FCAMR, ILRUN,
BLOC1S4, LUC7L, PARD6G, CYP26B1, ZNF623, RPL14, C5orf52, DDI2, WBP4, KCNIP1, LIPI, LETM1, MTREX, GPSM1, GPN3, PCDHB15, CCR4, TMEM267, PDLIM2, TFAP2A, IDUA, NFXL1, TP53I11, C1orf116, FANCE,
TAF1D, KLK3, CCDC81, DISC1, PDHB, CARF, CD274, FLII, VWF, BORCS8, ZNF8, SPPL2C, H2BW2, LAMTOR4, USP16, CACUL1, COL9A1, ZFYVE1, AIRE, ARMH4, ERI2, ZFP90, FKBP8, C1QTNF12, MYH4,
SLK, TTYH2, SRPRB, HAPSTR1, ACKR4, IKBKB, COMMD5, SLC16A4, WDR46, GTF2A2, IRGC, EVPL, NELFB, KMO, SSRP1, CMAS, KRT81, MRPS18A, RNF168, TK1, IKBKG, PPP2CB, TIMM17A, IL15RA, E2F4,
P2RY14, FAM13C, UBL7, MMP3, BIRC3, PACSIN2, UBE2U, SUGP2, GRP, TDP2, HERC6, ZNF208, EPC2, LMO2, PAK1, NR4A2, PPARG, DNAJB14, NDUFB9, NTM, SYK, C11orf24, SCNM1, PDZD7, GFRA2,
ZNF358, PHLDA1, ANXA4, OR9Q1, SKP1, ISLR, THNSL1, MAMDC2, NPB, SCRN3, B3GNT8, GFY, CWC27, TRIM2, SEPTIN3, GOLGA4, ACTR1A, NSMCE2, SIT1, IL21R, PFN3, PHF7, TCIM, SERBP1, SPACA4,
ERAS, MLF1, LCP2, HCRTR2, BAZ1B, HEXIM1, EAF2, DDX51, IKZF1, TRIM25, HSPA14, OR6F1, CPLX4, SLC25A24, TGFBRAP1, HEPACAM2, CDC50A, PRMT9, KRT26, UQCR11, HNF4A, MYORG, BECN1, BCAS1, ADAMTS5,
CCNA2, NRF1, HMCN1, RAB2B, CWC25, VSNL1, YWHAH, FXYD3, TGFB3, MGST2, TCEAL5, AHNAK2, RAB7B, SLC25A22, UPK1A, HDLBP, TMCO4, SCAP, INIP, SPATA13, NTF4, PFKM, CYP2E1, CFTR, NFKBIE,
RXFP2, HCRTR1, IRGM, E4F1, NUFIP2, C17orf75, TAS2R1, LOX, PKMYT1, KCNV2, COMMD8, SPIN4, ARF4, UTRN, SLC30A9, SLC11A2, CITED2, MMP15, SELENBP1, ZBTB14, GLTPD2, SCN8A, SERPINA10, MAPRE1, IRF2BP1,
SARNP, HSD17B12, STMN3, CENATAC, PTDSS2, PEMT, LOC390937, SLC12A3, N4BP2L1, C9orf78, COL4A3, FOSL2, CFAP69, RPL23, DPM3, GBX2, EXOC1, FGF18, RAB40B, SLC26A8, COL12A1, PIP4K2A, RUBCNL, SLC38A1, PWWP3B,
KDM5D, APBB1, SLC19A3, SLC39A8, TYMP, DBI, CREB3L2, AP1AR, TRMO, S100A4, NR2E1, BRD3, PIK3R3, ANAPC1, ERBB3, LIMK2, AKAP10, URB2, SERPINA6, CPNE1, GFAP, IPO13, SNIP1, DPT, MAGEB1,
DNAJC15, ASPDH, RIN2, ALDH7A1, SNED1, DUSP11, DNAAF9, SRMS, HEBP1, ARHGDIG, GNRHR, GLE1, WNT10B, CCNA1, NEIL2, CPT1C, NDUFB6, IFT172, ZKSCAN5, GNE, BAZ2A, STK10, BNIP3, SIPA1L2, CFAP52,
MRPL58, EVI2A, TSR3, LRRC75B, GNG7, FKBP11, IL7, CAV1, PHEX, ZNF519, HAUS8, DDX19B, TMEFF1, NACA, ZC3H12D, CFAP107, ABHD12, CAMSAP3, PDCD6IP, BCOR, DGKI, IL2RA, UBE2F, ELMOD3, TC2N,
FLNC, CCT3, KDM3B, AZGP1, SGO2, DYDC1, AR, MPZ, FERMT3, ZNF692, RFX3, TNS2, LRIG3, GPR85, GPR137, FAM227B, DLL1, RCAN1, IL18RAP, SLC2A3, TMEM150B, GIP, SETD1A, ACER2, ABHD2,
DDT, ZDHHC11, ALDH1A2, C4orf51, OR10S1, LRRC57, SCOC, LGALS1, BCL2, DIDO1, COL5A2, YTHDF1, MEFV, TESMIN, SLC46A1, KCNK18, DIAPH1, AIFM1, STK35, MB21D2, NPLOC4, HADHA, LRRC72, CEACAM19, RPS6KB1,
GJD2, CISD2, BBIP1, HES7, ADPRM, PHF6, KRTCAP2, VRK2, GTF2I, PLEKHA1, MSTN, GPHA2, TNKS2, SGCA, CLMP, SLC44A1, UPK3BL1, PATL1, ADAM32, GET3, TMEM106A, PPL, PEBP1, ACAD11, APOBEC3B,
TMEM174, FZD9, MYO1C, TMCC2, ARMC3, SVIP, TANC1, ACY3, CD70, ZBTB45, NCKAP1, C6orf118, SMAD4, PTGES3L, ACTN4, CRY1, SGF29, CEP295, RSU1, ODAD3, FGFR1, DDX17, CYP27A1, RNMT, PMS2,
MLC1, ATP9A, GSTZ1, BFSP1, VPS33B, ARL14EPL, DYNLT2B, PARP10, CIMAP1C, MRPS6, CLDND2, DDX56, SUDS3, TP53INP1, UBXN1, GRPR, FAM209B, DDX6, PLPP4, DCPS, GPBAR1, SHCBP1, ZFP82, RFC3, MAB21L2,
BCR, LCMT1, ZNF771, PLA1A, TTC33, MINAR1, LPCAT2, AHCY, AKAP7, DBT, GDNF, SGK1, CACNA1S, DDX10, PPP2R5B, IRAK4, C2CD4A, MEP1A, WDR81, CAPZA3, RNPS1, PANX3, CAMK2D, TSPAN4, SMCO2,
SIX1, LCMT2, EPHA10, AGTR1, LRP5, COIL, FASTKD4, WRN, PDE3A, KDM2B, GLP1R, FASTKD5, RIPK1, CFAP276, LSG1, CAPN5, FAM241B, PTTG1IP, HOOK3, PPP2R5D, TPP1, MRPS21, OPA1, PCGF5, METRNL,
CTCF, MRPS35, SUN3, MORC2, MYOC, UBE2M, RSPH6A, EFNA3, TMEM117, ESS2, CHPF2, KLK12, SUSD3, SLC35C1, SPTLC1, STAP1, SNRPA1, ELK1, ATP6V1D, ESRRG, FGL2, IFT54, TMEM128, RPRD2, IL18BP,
SPAG11B, TMX3, TMEM26, SLC17A4, TOPORS, TRIM35, CREB3L1, SDC4, ENDOD1, ACOXL, HDAC10, DLG3, SOCS6, PRADC1, OSER1, NSG1

Gene list: Lateral reticular nucleus, parvicellular part
